Organism: Caenorhabditis elegans
Source: Alliance of Genome Resources disease annotations
Evidence codes: IEA electronic annotation

Associated genes (1):
- Y61A9LA.10 (Bms1-type G domain-containing protein): implicated via orthology, IEA based on BMS1 (Hsa)

Disease: nonsyndromic aplasia cutis congenita
A skin disease characterized by localized areas of missing skin that resemble ulcers or oopen wounds in new borns and that has material basis in heterozygous mutation in the BMS1 gene on chromosome 10q11.
Identifier: DOID:0080661
Synonyms: BMS1-RELATED CONDITION
Parent terms: is a ectodermal dysplasia
